Ubiquitin proteasome pathway
Homo sapiens, Harmonizome dataset PANTHER Pathways

Link: http://www.pantherdb.org/pathway/pathDetail.do?clsAccession=P00060
Set type: pathway
Association: protein-pathway associations from curated pathways
Measurement: association by literature curation

Genes (43):
UBE2D1, UBE2E2, UBA6, UBE3A, PSMD4, UBE2N, UBE2L6, SMURF2, UBE2G2, UBE3B, UBE2D3, PSMD1, PSMD2, SMURF1, UBE2C, UBA1, UBE2D4, SAE1, WWP2, UBE2G1, ATG7, UBE2A, UBE2D2, UBE2K, UBE2S,
PSMD14, WWP1, UBE2E3, UBE2B, PSMC4, UBA7, UBE2T, PSMD13, UBE2V2, PSMD7, ITCH, UBE2L3, UBE2E1, UBA2, MDM2, UBA3, UBE3C, UBE2NL
